Relations of Homo sapiens HNRNPAB in curated interaction databases, through Pathway Commons

HNRNPAB interacts with ABCD1 (IntAct/BioGRID) [PMID 30021884]; ACAD9 (BioGRID) [PMID 32877691]; ACTB (BioGRID/HPRD) [PMID 11937625, 35831314]; ACTN4 (BioGRID) [PMID 35831314]; ADAR (IntAct) [PMID 22810585]; ADARB1 (BioGRID) [PMID 32433965]; AGO2 (BioGRID) [PMID 35831314]; AGRN (BioGRID) [PMID 29872149]; AHCY (IntAct) [PMID 28877994]; AHNAK (BioGRID) [PMID 26344197]; AR (BioGRID) [PMID 35785414]; ARHGDIA (IntAct/BioGRID) [PMID 17353931]; ARIH2 (BioGRID) [PMID 31253590]; ATF1 (BioGRID) [PMID 29884807, 35271311]; ATG12 (IntAct) [PMID 17353931]; ATG16L1 (BioGRID) [PMID 30196744]; ATP6AP1 (BioGRID) [PMID 22939629]; ATXN2 (BioGRID) [PMID 35831314]; AUH (BioGRID) [PMID 32877691]; BAG1 (BioGRID) [PMID 34428256]; BAP1 (BioGRID) [PMID 35446349]; BIRC3 (BioGRID) [PMID 30948266]; BMI1 (IntAct/BioGRID) [PMID 34316702]; BRCA1 (IntAct/BioGRID) [PMID 26831064, 29656893]; BRD4 (BioGRID) [PMID 31239290, 35987950].
HNRNPAB interacts with BRD7 (BioGRID) [PMID 30940648]; BTRC (BioGRID) [PMID 25900982, 36199071]; C1QBP (BioGRID) [PMID 32877691]; CACYBP (BioGRID) [PMID 29806702]; CAND1 (IntAct/BioGRID) [PMID 21145461]; CCNF (BioGRID) [PMID 33729478, 36114006]; CD247 (IntAct) [PMID 24502978]; CDC42 (BioGRID) [PMID 31478661]; CELF1 (BioGRID) [PMID 29395067]; CEP135 (IntAct) [PMID 35709258]; CFTR (IntAct) [PMID 36012204]; CHD3 (BioGRID) [PMID 28977666]; CHD4 (BioGRID) [PMID 28977666]; CHEK2 (IntAct/BioGRID) [PMID 23178491]; CHMP4C (BioGRID) [PMID 31586073]; CHRNB3 (IntAct/BioGRID) [PMID 30021884]; CIT (BioGRID) [PMID 31586073]; CMTR1 (BioGRID) [PMID 30320910]; CNBP (IntAct/BioGRID) [PMID 17353931]; COPS5 (IntAct/BioGRID) [PMID 21145461]; COPS6 (IntAct/BioGRID) [PMID 21145461]; COX15 (IntAct/BioGRID) [PMID 29128334]; CRBN (BioGRID) [PMID 26990986]; CS (BioGRID) [PMID 32877691]; CTTN (IntAct) [PMID 28877994].
HNRNPAB interacts with CUL1 (IntAct/BioGRID) [PMID 21145461]; CUL2 (IntAct/BioGRID) [PMID 21145461]; CUL3 (IntAct/BioGRID) [PMID 21145461, 35563538]; CUL4A (IntAct/BioGRID) [PMID 21145461]; CUL4B (IntAct/BioGRID) [PMID 21145461]; CUL5 (IntAct/BioGRID) [PMID 21145461]; CUL7 (BioGRID) [PMID 24711643]; CYLD (BioGRID) [PMID 27591049]; DCUN1D1 (IntAct/BioGRID) [PMID 21145461]; DDRGK1 (BioGRID) [PMID 32807901]; DDX21 (BioGRID) [PMID 35271311]; DDX24 (BioGRID) [PMID 35864588]; DDX41 (IntAct) [PMID 25920683]; DDX6 (BioGRID) [PMID 35271311, 35831314]; DEDD2 (IntAct/BioGRID) [PMID 20211142]; DHRS9 (IntAct/BioGRID) [PMID 30021884]; DHX30 (BioGRID) [PMID 32877691]; DHX36 (BioGRID) [PMID 35831314]; DHX9 (BioGRID) [PMID 35271311, 35831314]; DLGAP4 (BioGRID) [PMID 35831314]; DNM1L (IntAct/BioGRID) [PMID 29128334]; DOT1L (BioGRID) [PMID 35850772]; DPF2 (BioGRID) [PMID 28533407]; DROSHA (BioGRID) [PMID 24778252]; DUSP1 (IntAct/BioGRID) [PMID 31980649].
HNRNPAB interacts with EED (BioGRID) [PMID 24457600]; EFTUD2 (BioGRID) [PMID 28515276]; EGFR (BioGRID) [PMID 26320552]; EIF4EBP1 (BioGRID) [PMID 26344197]; ELAVL1 (BioGRID) [PMID 29395067]; ELAVL2 (IntAct/BioGRID) [PMID 20211142]; EMC2 (IntAct/BioGRID) [PMID 26496610]; EPRS1 (BioGRID) [PMID 35831314]; ERBB3 (IntAct/BioGRID) [PMID 24189400]; ERG (BioGRID) [PMID 24591637]; ESR1 (IntAct/BioGRID) [PMID 21182205]; EWSR1 (BioGRID) [PMID 24999758]; EXD2 (BioGRID) [PMID 32877691]; EZH2 (BioGRID) [PMID 24457600, 36517590]; FAF1 (BioGRID) [PMID 28443643]; FANCD2 (BioGRID) [PMID 31180492]; FASTKD3 (BioGRID) [PMID 32877691]; FBXW11 (BioGRID) [PMID 25900982]; FGF11 (BioGRID) [PMID 28027390]; FN1 (BioGRID) [PMID 19738201]; FOXO1 (BioGRID) [PMID 36964488]; FUS (BioGRID) [PMID 29884807, 35271311]; FZR1 (BioGRID) [PMID 33306668]; G3BP1 (BioGRID) [PMID 26777405]; GABARAP (IntAct) [PMID 20562859].
HNRNPAB interacts with GABARAPL1 (IntAct) [PMID 20562859]; GABARAPL2 (IntAct) [PMID 20562859]; GAPDH (BioGRID) [PMID 35831314]; GATA4 (BioGRID) [PMID 35182466]; GATD3 (BioGRID) [PMID 32877691]; GFM1 (BioGRID) [PMID 32877691]; GLDC (BioGRID) [PMID 34244482]; GRSF1 (BioGRID) [PMID 29395067, 32877691]; GSPT1 (BioGRID) [PMID 35271311]; H2AC4 (BioGRID) [PMID 27248496]; H2AC8 (BioGRID) [PMID 27248496]; H2AX (IntAct/BioGRID) [PMID 20000738]; H2BC3 (BioGRID) [PMID 27248496]; H3-4 (BioGRID) [PMID 20850016]; H3C1 (BioGRID) [PMID 26912663]; H3C10 (BioGRID) [PMID 26912663]; H3C11 (BioGRID) [PMID 26912663]; H3C12 (BioGRID) [PMID 26912663]; H3C2 (BioGRID) [PMID 26912663]; H3C3 (BioGRID) [PMID 26912663]; H3C4 (BioGRID) [PMID 26912663]; H3C6 (BioGRID) [PMID 26912663]; H3C7 (BioGRID) [PMID 26912663]; H3C8 (BioGRID) [PMID 26912663]; H4C1 (BioGRID) [PMID 27248496, 30804502].
HNRNPAB interacts with H4C11 (BioGRID) [PMID 27248496, 30804502]; H4C12 (BioGRID) [PMID 27248496, 30804502]; H4C13 (BioGRID) [PMID 27248496, 30804502]; H4C14 (BioGRID) [PMID 27248496, 30804502]; H4C15 (BioGRID) [PMID 27248496, 30804502]; H4C16 (BioGRID) [PMID 27248496, 30804502]; H4C2 (BioGRID) [PMID 27248496, 30804502]; H4C3 (BioGRID) [PMID 27248496, 30804502]; H4C4 (BioGRID) [PMID 27248496, 30804502]; H4C5 (BioGRID) [PMID 27248496, 30804502]; H4C6 (BioGRID) [PMID 27248496, 30804502]; H4C8 (BioGRID) [PMID 27248496, 30804502]; H4C9 (BioGRID) [PMID 27248496, 30804502]; HDAC6 (BioGRID) [PMID 35676659]; HEXIM1 (BioGRID) [PMID 29845934]; HMGA1 (IntAct/BioGRID) [PMID 18850631]; HNRNPA0 (BioGRID) [PMID 22939629]; HNRNPA1 (IntAct/BioGRID) [PMID 17643375, 24981860, 25324306, 26496610, 34079125, 35831314]; HNRNPA2B1 (IntAct/BioGRID) [PMID 22939629, 26344197, 30021884, 35271311, 35831314]; HNRNPA3 (BioGRID) [PMID 26344197, 35831314]; HNRNPC (BioGRID) [PMID 35271311]; HNRNPD (IntAct/BioGRID) [PMID 26318153, 26344197, 26496610, 35831314]; HNRNPDL (IntAct/BioGRID) [PMID 30021884, 35831314]; HNRNPH1 (BioGRID) [PMID 26344197, 26760575]; HNRNPL (BioGRID) [PMID 35271311, 35831314].
HNRNPAB interacts with HNRNPR (BioGRID) [PMID 35831314]; HNRNPU (IntAct/BioGRID) [PMID 26496610, 35271311, 35831314]; HOXC13 (IntAct/BioGRID) [PMID 20211142]; HOXD4 (IntAct/BioGRID) [PMID 20211142]; HSD17B10 (IntAct/BioGRID) [PMID 26344197, 29128334]; HSF1 (BioGRID) [PMID 35831314]; HSP90AA1 (BioGRID) [PMID 33717650]; HSPA1A (BioGRID) [PMID 35831314]; HSPA1B (BioGRID) [PMID 35831314]; HSPA5 (IntAct/BioGRID) [PMID 24189400]; HSPA7 (BioGRID) [PMID 35831314]; HSPA8 (BioGRID) [PMID 35831314]; HSPD1 (BioGRID) [PMID 35831314]; HTRA4 (IntAct/BioGRID) [PMID 31470122]; IDE (BioGRID) [PMID 35831314]; IFI16 (BioGRID) [PMID 31665637]; IFIT2 (IntAct/BioGRID) [PMID 21642987]; IFIT3 (IntAct/BioGRID) [PMID 21642987]; IGF2BP1 (IntAct/BioGRID) [PMID 19029303, 35271311]; IGF2BP2 (BioGRID) [PMID 29395067]; IL7R (BioGRID) [PMID 23151878]; ILF2 (BioGRID) [PMID 35831314]; ILF3 (BioGRID) [PMID 29395067, 35271311, 35831314]; INSIG1 (BioGRID) [PMID 32322062]; ITFG1 (BioGRID) [PMID 25437307].
HNRNPAB interacts with ITGA4 (BioGRID) [PMID 22623428]; IVNS1ABP (BioGRID) [PMID 23825951]; JUN (IntAct) [PMID 25609649]; KIAA2013 (IntAct/BioGRID) [PMID 30021884]; KIF14 (BioGRID) [PMID 31586073]; KIF20A (BioGRID) [PMID 31586073]; KIF23 (BioGRID) [PMID 31586073]; KLHL41 (IntAct/BioGRID) [PMID 30021884]; LARP7 (BioGRID) [PMID 29845934]; LDHB (BioGRID) [PMID 22863883]; LGALS9 (BioGRID) [PMID 31995728]; LIN28A (IntAct/BioGRID) [PMID 24778252, 34816099]; LOXL2 (BioGRID) [PMID 31409639]; LRPPRC (BioGRID) [PMID 32877691]; LRRK2 (BioGRID) [PMID 31046837]; LSM14A (BioGRID) [PMID 35271311]; MALAT1 (BioGRID) [PMID 28973437]; MAP1LC3A (IntAct) [PMID 20562859]; MAP1LC3B (IntAct) [PMID 20562859]; MAPT (IntAct/BioGRID) [PMID 26269332]; MCM2 (BioGRID) [PMID 25963833]; MDC1 (IntAct/BioGRID) [PMID 29656893]; MDH2 (BioGRID) [PMID 32877691]; MECOM (BioGRID) [PMID 30462309]; MEPCE (BioGRID) [PMID 17643375, 29845934].
HNRNPAB interacts with METTL14 (IntAct/BioGRID) [PMID 29507755, 36597993]; METTL15 (BioGRID) [PMID 32877691]; METTL17 (BioGRID) [PMID 32877691]; MOV10 (BioGRID) [PMID 22658674]; MRPL11 (BioGRID) [PMID 32877691]; MRPL58 (BioGRID) [PMID 32877691]; MRPS12 (BioGRID) [PMID 32877691]; MRPS18B (BioGRID) [PMID 22939629]; MRPS25 (BioGRID) [PMID 22939629]; MRPS26 (BioGRID) [PMID 32877691]; MRPS7 (BioGRID) [PMID 22939629]; MRRF (BioGRID) [PMID 32877691]; MTERF3 (BioGRID) [PMID 32877691]; MTG2 (BioGRID) [PMID 32877691]; MTIF3 (BioGRID) [PMID 32877691]; MTNAP1 (BioGRID) [PMID 32877691]; MTRES1 (BioGRID) [PMID 32877691]; MTRF1 (BioGRID) [PMID 32877691]; MTRFR (BioGRID) [PMID 32877691]; MYC (BioGRID) [PMID 29467282, 30415952, 35013218, 36424410]; MYCN (BioGRID) [PMID 35013218]; MYLK (IntAct/BioGRID) [PMID 30021884]; NAA40 (BioGRID) [PMID 33916271]; NAPA (IntAct) [PMID 28877994]; NAPG (IntAct) [PMID 28877994].
HNRNPAB interacts with NBEAL2 (IntAct) [PMID 29187380]; NCBP1 (IntAct/BioGRID) [PMID 32960270, 35831314]; NCBP2 (IntAct) [PMID 32960270]; NCBP3 (IntAct) [PMID 32960270]; NCL (BioGRID) [PMID 35831314]; NEDD8 (IntAct/BioGRID) [PMID 21145461]; NFX1 (BioGRID) [PMID 31059266]; NGRN (BioGRID) [PMID 32877691]; NLRP7 (BioGRID) [PMID 33838681]; NR2C2 (BioGRID) [PMID 30463901]; NSF (BioGRID) [PMID 35831314]; NSRP1 (BioGRID) [PMID 35831314]; NTRK1 (BioGRID) [PMID 25921289]; NUDCD2 (BioGRID) [PMID 32665550]; NUP50 (BioGRID) [PMID 35831314]; NUPR1 (BioGRID) [PMID 32780723]; NXF1 (BioGRID) [PMID 22658674]; OASL (IntAct/BioGRID) [PMID 30833792]; OBSL1 (BioGRID) [PMID 24711643]; OGT (BioGRID) [PMID 32994395]; PABPC1 (BioGRID) [PMID 29395067, 35831314]; PABPC4 (BioGRID) [PMID 35831314]; PABPN1 (BioGRID) [PMID 12945950, 35831314]; PAK1 (IntAct/DIP) [PMID 17389360]; PAN2 (BioGRID) [PMID 23398456].
HNRNPAB interacts with PARP1 (BioGRID) [PMID 35013556]; PDHA1 (IntAct/BioGRID) [PMID 29128334]; PHB1 (BioGRID) [PMID 27025967]; PHGDH (IntAct) [PMID 28877994]; PIH1D1 (BioGRID) [PMID 28515276]; PLEKHA4 (BioGRID) [PMID 31091453]; PLEKHA7 (IntAct) [PMID 28877994]; PMPCA (BioGRID) [PMID 32877691]; PMPCB (BioGRID) [PMID 32877691, 35831314]; POLR1E (IntAct) [PMID 17353931]; POLR3D (IntAct/BioGRID) [PMID 20211142]; PPT1 (BioGRID) [PMID 26217791]; PRC1 (BioGRID) [PMID 31586073]; PRKN (IntAct/BioGRID) [PMID 25959826, 35256949, 35509820]; PRMT1 (BioGRID) [PMID 34728620]; PRPF8 (BioGRID) [PMID 28515276]; PRRC1 (BioGRID) [PMID 35831314]; PTBP1 (IntAct/BioGRID) [PMID 22365833]; PTBP2 (IntAct/BioGRID) [PMID 22365833]; PTEN (BioGRID) [PMID 31685992]; PTTG1 (IntAct/BioGRID) [PMID 26496610]; PYGB (BioGRID) [PMID 35831314]; RBFOX2 (IntAct/BioGRID) [PMID 20211142]; RBM39 (BioGRID) [PMID 28302793, 35271311]; RBM45 (IntAct/BioGRID) [PMID 26979993].
HNRNPAB interacts with RBMX (BioGRID) [PMID 35271311]; RC3H1 (BioGRID) [PMID 30209976]; RC3H2 (BioGRID) [PMID 30209976]; RCHY1 (BioGRID) [PMID 34091597]; RECQL4 (BioGRID) [PMID 29229926]; REST (BioGRID) [PMID 27976729]; RHOG (BioGRID) [PMID 31871319]; RIGI (BioGRID) [PMID 32513696]; RIOK1 (BioGRID) [PMID 21081503]; RNF2 (BioGRID) [PMID 24457600]; RNF4 (BioGRID) [PMID 32521226]; RO60 (BioGRID) [PMID 35831314]; RPA1 (BioGRID) [PMID 24332808]; RPA2 (BioGRID) [PMID 24332808]; RPA3 (BioGRID) [PMID 24332808]; RPL31 (BioGRID) [PMID 34079125]; RPN1 (IntAct) [PMID 28877994]; RPRD1B (IntAct) [PMID 28877994]; RPS3 (BioGRID) [PMID 35831314]; RPS3A (BioGRID) [PMID 35831314]; RPSA (IntAct) [PMID 28877994]; RRBP1 (IntAct) [PMID 28877994]; RSPRY1 (IntAct) [PMID 28877994]; SAFB (IntAct) [PMID 28877994]; SCARNA22 (BioGRID) [PMID 22751105].
HNRNPAB interacts with SDC4 (IntAct) [PMID 28877994]; SEC13 (IntAct) [PMID 28877994]; SEC23A (IntAct) [PMID 28877994]; SEC23B (IntAct) [PMID 28877994]; SEC24C (IntAct) [PMID 28877994]; SEH1L (IntAct) [PMID 28877994]; SEMA7A (IntAct) [PMID 28877994]; SEPHS1 (IntAct) [PMID 28877994]; SEPTIN2 (IntAct) [PMID 28877994]; SEPTIN7 (IntAct) [PMID 28877994]; SERPINH1 (IntAct) [PMID 28877994]; SET (IntAct) [PMID 28877994]; SETD1A (IntAct) [PMID 28877994]; SF1 (IntAct) [PMID 26420826, 28877994]; SF3A2 (IntAct/BioGRID) [PMID 17332742]; SFPQ (IntAct) [PMID 28877994]; SGF29 (IntAct) [PMID 28877994]; SGO1 (IntAct/BioGRID) [PMID 26496610]; SGTA (IntAct) [PMID 28877994]; SH3GL1 (IntAct) [PMID 28877994]; SH3KBP1 (IntAct) [PMID 28877994]; SHKBP1 (IntAct) [PMID 28877994]; SHMT2 (BioGRID) [PMID 22658674]; SIPA1L3 (IntAct) [PMID 28877994]; SLBP (IntAct) [PMID 28877994].
HNRNPAB interacts with SLC15A3 (IntAct/BioGRID) [PMID 30833792]; SLIRP (BioGRID) [PMID 32877691]; SMN1 (IntAct) [PMID 28877994]; SMN2 (IntAct) [PMID 28877994]; SMTN (IntAct) [PMID 28877994]; SMURF1 (BioGRID) [PMID 23184937]; SNAP23 (BioGRID) [PMID 22939629]; SNRNP40 (BioGRID) [PMID 37689310]; SNRNP70 (IntAct/BioGRID) [PMID 28877994, 29802200]; SNRPA (BioGRID) [PMID 35271311]; SNRPB (BioGRID) [PMID 35271311]; SNRPC (BioGRID) [PMID 35271311]; SNW1 (IntAct/BioGRID) [PMID 20467437, 28877994]; SNX9 (IntAct) [PMID 28877994]; SOD1 (IntAct/BioGRID) [PMID 29128334]; SORBS1 (IntAct) [PMID 28877994]; SORBS2 (IntAct) [PMID 28877994]; SPINT1 (IntAct) [PMID 28877994]; SPTAN1 (IntAct) [PMID 28877994]; SPTBN1 (IntAct) [PMID 28877994]; SQSTM1 (IntAct/BioGRID) [PMID 28877994, 33545068]; SRA1 (BioGRID) [PMID 35831314]; SRC (IntAct) [PMID 28877994]; SRRM2 (IntAct) [PMID 28877994]; SRRT (IntAct) [PMID 28877994].
HNRNPAB interacts with SSB (BioGRID) [PMID 35271311]; SSBP1 (BioGRID) [PMID 32877691]; SSR1 (IntAct) [PMID 28877994]; STAU1 (BioGRID) [PMID 23125841, 30948266]; STIP1 (BioGRID) [PMID 33239621]; STOML2 (IntAct) [PMID 28877994]; STON2 (IntAct) [PMID 28877994]; SUGT1 (BioGRID) [PMID 35831314]; SYNCRIP (IntAct/BioGRID) [PMID 26496610, 35831314]; TACO1 (BioGRID) [PMID 32877691]; TACSTD2 (IntAct/BioGRID) [PMID 30021884]; TAF15 (BioGRID) [PMID 29884807]; TARDBP (BioGRID) [PMID 20020773]; TBRG4 (BioGRID) [PMID 32877691]; TIPARP (BioGRID) [PMID 35439318]; TLE5 (IntAct/BioGRID) [PMID 17353931]; TNIP2 (BioGRID) [PMID 27609421]; TOP1 (BioGRID) [PMID 35271311]; TP53BP1 (IntAct/BioGRID) [PMID 29656893]; TP63 (IntAct/BioGRID/HPRD) [PMID 12692135, 20085233]; TRIM25 (IntAct/BioGRID) [PMID 22810585, 29117863]; TRIM31 (BioGRID) [PMID 34650049]; TRIM67 (BioGRID) [PMID 36215168]; TRUB2 (BioGRID) [PMID 32877691]; TSFM (BioGRID) [PMID 32877691].
HNRNPAB interacts with TUBA1A (IntAct) [PMID 27291054]; TUBB3 (IntAct) [PMID 27291054]; TUFM (BioGRID) [PMID 32877691]; U2AF2 (BioGRID) [PMID 26641092]; UBE2G2 (BioGRID) [PMID 26344197]; UBE2M (BioGRID) [PMID 28581483]; UBE2O (IntAct) [PMID 19549727]; UBL4A (BioGRID) [PMID 23246001]; UFL1 (BioGRID) [PMID 32807901]; UNK (BioGRID) [PMID 25737280]; UPF1 (BioGRID) [PMID 35271311]; USE1 (IntAct) [PMID 19369418]; USP19 (BioGRID) [PMID 23500468]; VCAM1 (IntAct) [PMID 22623428]; VHL (BioGRID) [PMID 21942715]; WDR5 (BioGRID) [PMID 33022573]; WDR76 (BioGRID) [PMID 27248496, 31353912]; XRN2 (BioGRID) [PMID 29395067]; YBX1 (BioGRID) [PMID 22863883, 35831314]; YWHAG (HPRD) [PMID 15324660]; ZBTB18 (IntAct) [PMID 35800763]; ZC3H18 (IntAct/BioGRID) [PMID 29298432]; ZC3HAV1 (BioGRID) [PMID 29395067]; ZDHHC5 (IntAct) [PMID 31402609]; ZFP36L2 (BioGRID) [PMID 29449217].
HNRNPAB interacts with ZFP91 (BioGRID) [PMID 33717650]; ZRANB1 (BioGRID) [PMID 35944360].
HNRNPAB is affected by zinc(2+) (IntAct) [PMID 8999813, 11134005, 11352648, 11727199, 12881431, 14681455 and 1 more].
HNRNPAB is in a complex with A1CF (IntAct) [PMID 8999813, 11134005, 11352648, 11727199, 12881431, 14681455 and 1 more]; APOBEC1 (IntAct) [PMID 8999813, 11134005, 11352648, 11727199, 12881431, 14681455 and 1 more]; SYNCRIP (IntAct) [PMID 8999813, 11134005, 11352648, 11727199, 12881431, 14681455 and 1 more].